Organism: Danio rerio
Source: Alliance of Genome Resources disease annotations
Evidence codes: IEA electronic annotation

Associated genes (16):
- hsp70l (heat shock cognate 70-kd protein, like): implicated via orthology, IEA based on HSPA1B (Hsa), HSPA1L (Hsa)
- hsp70.3 (heat shock cognate 70-kd protein, tandem duplicate 3): implicated via orthology, IEA based on HSPA1B (Hsa), HSPA1L (Hsa)
- il17a/f3 (interleukin 17a/f3): implicated via orthology, IEA based on IL17F (Hsa)
- ctss2.2 (cathepsin S, ortholog 2, tandem duplicate 2): marker via orthology, IEA based on CTSS (Hsa)
- mhc2d8.45b1 (major histocompatibility complex class II d8.45b1): implicated via orthology, IEA based on HLA-DQB1 (Hsa)
- ctssl (cathepsin S, like): marker via orthology, IEA based on CTSS (Hsa)
- ctss2.1 (cathepsin S, ortholog2, tandem duplicate 1): marker via orthology, IEA based on CTSS (Hsa)
- hsp70.1 (heat shock cognate 70-kd protein, tandem duplicate 1): implicated via orthology, IEA based on HSPA1B (Hsa), HSPA1L (Hsa)
- mhc2dbb (major histocompatibility complex class II DBB gene): implicated via orthology, IEA based on HLA-DQB1 (Hsa)
- hspa1b (heat shock protein family A (Hsp70) member 1B): implicated via orthology, IEA based on HSPA1B (Hsa), HSPA1L (Hsa)
- cat (catalase): marker via orthology, IEA based on CAT (Hsa)
- mhc2dcb (major histocompatibility complex class II DCB gene): implicated via orthology, IEA based on HLA-DQB1 (Hsa)
- mhc2dab (major histocompatibility complex class II DAB gene): implicated via orthology, IEA based on HLA-DQB1 (Hsa)
- il17a/f1 (interleukin 17a/f1): implicated via orthology, IEA based on IL17F (Hsa)
- mhc2dgb (major histocompatibility complex class II DGB gene): implicated via orthology, IEA based on HLA-DQB1 (Hsa)
- ctss1 (cathepsin S, ortholog 1): marker via orthology, IEA based on CTSS (Hsa)

Further genes annotated to more specific terms (48):
c3b.1, chia.2, prkcbb, c3a.1, c3a.4, chia.5, arpc2, ccr2, cd36, c3a.2, tgfb1a, tert, ccl38.6, prkcba, tncb, kif3a, hmox1b, c3b.2, gstm.2, il1fma, ift88, ccl35.2, hnrnpa3, chia.3, cd28,
c3a.6, ccr11.1, chia.4, cyp2y3, nos2b, marco, si:zfos-411a11.2, ephx5, c3a.3, ephx1, tgfb1b, tnca, elna, mmp13b, tnfa, hmox1a, gstm.1, rtel1, egr1, chia.1, ccl38.1, tnfb, nos2a

Disease: pneumoconiosis
An interstitial lung disease that is caused by the inhalation of dust.
Identifier: DOID:10316
Synonyms: pneumoconioses
Parent terms: is a interstitial lung disease; is a Lung Injury; is a Occupational Diseases
Child terms with annotated genes: asbestosis (15); berylliosis (6); silicosis (41)
